Organism: Mus musculus
Source: miEAA, GO Annotations indirect mature

microRNAs (15):
- mmu-miR-181b-5p
- mmu-miR-871-5p
- mmu-miR-181a-5p
- mmu-miR-3093-5p
- mmu-miR-181d-5p
- mmu-miR-669c-3p
- mmu-miR-23b-3p
- mmu-miR-3097-3p
- mmu-miR-181c-5p
- mmu-miR-878-3p
- mmu-miR-466f-3p
- mmu-miR-466q
- mmu-miR-23a-3p
- mmu-miR-717
- mmu-miR-467f

microRNA set: inositol tetrakisphosphate 1-kinase activity (GO:0047325)
